unequal mitotic sister chromatid segregation following normal mitosis
Schizosaccharomyces pombe, PomBase single-locus phenotype annotations

A cellular process phenotype in which mitotic sister chromatid segregation fails to separate chromosomes into two equal masses after the cell has undergone a normal mitotic nuclear division and passed through the subsequent mitotic interphase. Unequal mitotic sister chromatid separation may be complete, with two distinct unequal DNA masses located at or near the ends of an elongated mitotic spindle, or incomplete.

Identifier: FYPO:0005069
Synonyms: mitotic chromosome nondisjunction following normal mitosis; unequal mitotic chromosome segregation following normal mitosis; unequal mitotic sister chromatid segregation during vegetative growth following normal mitosis
Parent terms: is a unequal mitotic sister chromatid segregation; is a abnormal mitosis following normal mitosis

Genes whose perturbation gives this phenotype (7):
- bub1 (protein kinase Bub1): bub1delta (deletion, microscopy) PMID:26258632
- mis4 (adherin Mis4): mis4-242 (amino_acid_mutation, Not assayed or wild type, microscopy) PMID:9808627
- mad1 (mitotic spindle checkpoint protein Mad1): mad1-KAKA (amino_acid_mutation, Not assayed or wild type, microscopy) PMID:26258632; mad1delta (deletion, microscopy) PMID:26258632
- rad51 (RecA family recombinase RAD51): rad51delta (deletion, microscopy) PMID:18180284
- mph1 (dual-specificity protein kinase Mph1): mph1delta (deletion, microscopy) PMID:26258632
- rad52 (DNA recombination mediator Rad52 (previously Rad22)): rad52delta (deletion, microscopy) PMID:18180284
- bub3 (mitotic spindle checkpoint WD repeat protein Bub3): bub3delta (deletion, microscopy) PMID:26258632
